homophilic cell-cell adhesion
Macaca mulatta, Gene Ontology annotations

The attachment of an adhesion molecule in one cell to an identical molecule in an adjacent cell.

Identifier: GO:0007156
Parent terms: is a cell-cell adhesion
Aspect: biological process
Evidence codes: IBA biological aspect of ancestor; IEA electronic annotation; ISS sequence or structural similarity

Genes annotated directly (4):
- CLSTN2 (calsyntenin 2): involved in, IEA; IBA
- NECTIN1 (nectin cell adhesion molecule 1): involved in, IEA; IBA
- CADM3 (cell adhesion molecule 3): involved in, IEA; IBA
- CDH17 (cadherin 17): involved in, IEA; ISS

Genes annotated directly: involved in, IEA (91):
A0A5F7ZGD0, CDH1, CDH10, CDH11, CDH12, CDH13, CDH15, CDH16, CDH18, CDH19, CDH2, CDH20, CDH22, CDH23, CDH24, CDH26, CDH3, CDH4, CDH5, CDH6, CDH7, CDH8, CDH9, CDHR1, CDHR2,
CDHR5, CELSR2, CELSR3, DCHS1, DCHS2, DSC1, DSC2, DSC3, DSG1, DSG2, DSG3, DSG4, F6S8K5, F6T3S2, F7GYM2, FAT1, FAT2, FAT4, ICAM5, IGSF11, LOC695935, LOC698874, LOC699873, LOC699998, LOC701476,
PCDH1, PCDH10, PCDH11X, PCDH12, PCDH15, PCDH17, PCDH18, PCDH19, PCDH20, PCDH7, PCDH8, PCDH9, PCDHA10, PCDHA13, PCDHA9, PCDHAC2, PCDHB1, PCDHB12, PCDHB13, PCDHB14, PCDHB16, PCDHB2, PCDHB3, PCDHB4, PCDHB5,
PCDHB7, PCDHB8, PCDHGA11, PCDHGB5, PCDHGB6, PCDHGC3, PCDHGC5, PECAM1, PLXNB2, PTPRM, PTPRT, RET, ROBO1, ROBO2, ROBO3, SDK2

Genes annotated directly: involved in, IBA; IEA (6):
NECTIN2, CLSTN1, DSCAML1, NECTIN3, CLSTN3, CADM1

Genes annotated directly: involved in, IBA (27):
- BSG (basigin)
- CADM2 (cell adhesion molecule 2)
- CADM4 (cell adhesion molecule 4)
- CEACAM18 (CEA cell adhesion molecule 18)
- CEACAM19 (CEA cell adhesion molecule 19)
- CNTN2 (contactin 2)
- DSCAM (DS cell adhesion molecule)
- EMB (embigin)
- ESAM (endothelial cell adhesion molecule)
- F6YVT1
- HMCN1 (hemicentin 1)
- IGSF23 (immunoglobulin superfamily member 23)
- IGSF9 (immunoglobulin superfamily member 9)
- IGSF9B (immunoglobulin superfamily member 9B)
- LOC714190 (poliovirus receptor homolog)
- MYPN (myopalladin)
- NCAM1 (neural cell adhesion molecule 1)
- NECTIN4 (nectin cell adhesion molecule 4)
- NEXN (nexilin F-actin binding protein)
- NPTN (neuroplastin)
- PALLD (palladin, cytoskeletal associated protein)
- POSTN (periostin)
- PTK7 (protein tyrosine kinase 7 (inactive))
- PVR (PVR cell adhesion molecule)
- ROBO4 (roundabout guidance receptor 4)
- SDK1 (sidekick cell adhesion molecule 1)
- TGFBI (transforming growth factor beta induced)
